NuRD complex
Homo sapiens, Gene Ontology annotations

An approximately 2 MDa multi-subunit complex that exhibits ATP-dependent chromatin remodeling activity in addition to histone deacetylase (HDAC) activity, and has been shown to establish transcriptional repression of a number of target genes in vertebrates, invertebrates and fungi. Amongst its subunits, the NuRD complex contains histone deacetylases, histone binding proteins and Mi-2-like proteins.

Identifier: GO:0016581
Synonyms: NRD complex; nucleosome remodeling and histone deacetylation complex
Parent terms: is a histone deacetylase complex; is a transcription regulator complex; is a CHD-type complex
Aspect: cellular component
Evidence codes: IBA biological aspect of ancestor; IDA direct assay; IEA electronic annotation; IPI physical interaction; ISS sequence or structural similarity; NAS non-traceable author statement

Genes annotated directly (16):
- CDK2AP2 (cyclin dependent kinase 2 associated protein 2): part of, IDA PMID:33283408
- MBD3 (methyl-CpG binding domain protein 3): part of, NAS PMID:16428440; NAS PMID:17827154; IDA PMID:33283408; IBA; 1 more
- HDAC2 (histone deacetylase 2): part of, NAS PMID:16428440; IDA PMID:17827154; IDA PMID:19644445; IDA PMID:22926524; 3 more
- RBBP4 (RB binding protein 4, chromatin remodeling factor): part of, NAS PMID:16428440; NAS PMID:17827154; IDA PMID:19644445; IDA PMID:22926524; 3 more
- GATAD2A (GATA zinc finger domain containing 2A): part of, IDA PMID:12183469; NAS PMID:16428440; IDA PMID:33283408; IBA
- MTA2 (metastasis associated 1 family member 2): part of, NAS PMID:16428440; IDA PMID:19644445; IDA PMID:22926524; IDA PMID:33283408; 2 more
- RBBP7 (RB binding protein 7, chromatin remodeling factor): part of, NAS PMID:16428440; IDA PMID:19644445; IDA PMID:22926524; IDA PMID:33283408; 2 more
- CHD4 (chromodomain helicase DNA binding protein 4): part of, NAS PMID:16428440; IDA PMID:19644445; IDA PMID:33283408; IBA; 1 more
- MBD2 (methyl-CpG binding domain protein 2): part of, NAS PMID:16428440; IDA PMID:33283408; IBA; IEA
- CHD3 (chromodomain helicase DNA binding protein 3): part of, NAS PMID:16428440; IDA PMID:17827154; IPI with MTA2, MBD3, RBBP4, HDAC2 PMID:27068747; IDA PMID:33283408; 2 more
- MTA1 (metastasis associated 1): part of, NAS PMID:16428440; IDA PMID:22926524; IDA PMID:33283408; IBA; 1 more
- MTA3 (metastasis associated 1 family member 3): part of, NAS PMID:16428440; IDA PMID:22926524; IDA PMID:33283408; IBA; 1 more
- CDK2AP1 (cyclin dependent kinase 2 associated protein 1): part of, IDA PMID:20523938; IDA PMID:33283408
- CHD5 (chromodomain helicase DNA binding protein 5): part of, ISS; IBA; IEA
- HDAC1 (histone deacetylase 1): part of, NAS PMID:16428440; IDA PMID:17827154; IDA PMID:19644445; IDA PMID:22926524; 3 more
- GATAD2B (GATA zinc finger domain containing 2B): part of, NAS PMID:16428440; IDA PMID:33283408; IBA
